Organism: Mus musculus
Source: Gene Ontology annotations
Aspect: molecular function
Evidence codes: IBA biological aspect of ancestor; IEA electronic annotation; IPI physical interaction; ISO sequence orthology; ISS sequence or structural similarity

Genes annotated directly (6):
- Aldh1a3 (aldehyde dehydrogenase family 1, subfamily A3): enables, IPI with 3,3',5-triiodo-L-thyronine PMID:16241904
- Crym (crystallin, mu): enables, IBA; IEA; ISO
- Ctsh (cathepsin H): enables, ISS; IEA; ISO
- Pkm (pyruvate kinase, muscle): enables, ISO
- Thra: enables, ISS; IEA; ISO; ISO PMID:2879243
- Thrb: enables, ISS; IEA; ISO

GO term: thyroid hormone binding
Binding to thyroxine (T4) or triiodothyronine (T3), tyrosine-based hormones produced by the thyroid gland.
Identifier: GO:0070324
Parent terms: is a hormone binding
